# mosaic variegated aneuploidy syndrome 3

Organism: Xenopus tropicalis
Source: Alliance of Genome Resources disease annotations
Evidence codes: IEA electronic annotation

A mosaic variegated aneuploidy syndrome that has material basis in homozygous mutation in the TRIP13 gene on chromosome 5p15 that results in no detectable TRIP13 protein.

Associated genes (1):
- trip13 (thyroid hormone receptor interactor 13): implicated via orthology, IEA based on TRIP13 (Hsa)

Identifier: DOID:0080689
Synonyms: MVA3
Parent terms: is a autosomal recessive disease; is a mosaic variegated aneuploidy syndrome
